Set: Breast cancer male
Species: Homo sapiens
Database: Enrichr library Rare Diseases GeneRIF ARCHS4 Predictions
Set type: genes associated with a disease
Resource: https://www.ncbi.nlm.nih.gov/gene/about-generif

Genes (200):
TM9SF3, CLUH, NUFIP2, PIP5K1A, P4HB, PTPN11, MAPKAP1, HNRNPL, PTPN1, CERS2, ZNF664, ARHGEF11, NUMA1, ZNF217, INCENP, WDR1, AKT1S1, NOP9, KPNB1, CNOT1, MED13L, FAM120A, PRKDC, CPSF7, RNF169,
NCOR2, SRRM2, GANAB, TRAPPC10, UPF1, UGGT1, NUP98, BLTP2, TMEM63B, MAPKAPK2, SMARCD2, SLC38A2, SEPTIN9, PICALM, SBNO2, HNRNPU, ERGIC1, U2AF2, INPPL1, SURF4, PRPF8, PIEZO1, TRIP12, ZFP91, EIF4G1,
HCFC1, PES1, LRRC59, KHNYN, USP32, ACTR2, COPG1, HYOU1, SLC7A1, MLEC, RRBP1, ATXN2L, LMNA, KHSRP, CSDE1, PI4K2B, UBR4, ARFGEF2, ETF1, FLNB, HUWE1, NOTCH2, MYOF, KDM5C, NUP205,
CNOT12, CENPB, LMNB1, IPO7, CARM1, SNRNP200, ASXL1, CHPF2, CTNNA1, FLII, SRCAP, ACIN1, SEC61A1, MYO1C, ARCN1, ZDHHC5, ANKRD52, LAMC1, HNRNPUL1, HDGF, EIF4B, ITPR3, NOP14, ERF, ACTN1,
NCAPD2, DLST, PRRC2A, DHX38, DIDO1, CANT1, MCM3AP, CLTC, FUBP3, NDST1, SZRD1, LMNB2, DNM2, CCDC47, ISY1-RAB43, SLC4A2, PLXNB2, GATAD2A, LARP1, TAOK2, AKT1, NPLOC4, DDX42, IGF2R, HDLBP,
NIBAN2, POLR2A, PRKCSH, HTT, TRIO, PKM, TRRAP, NUP153, ABCC1, ADAM9, ACTN4, APH1A, GTF3C1, UBE2Z, PHRF1, XPOT, KDM2A, UBP1, TRIM25, PTBP1, UBE3C, UBTF, TASOR2, BCL9L, TBC1D9B,
DHX37, SDF4, RAD23B, ADAR, SUPT6H, ATP13A3, CTNND1, IRAK1, CMTR1, GCN1, INTS1, NOMO1, ATAD2, LAMP1, EIF3B, CANX, SEC16A, TRIM28, SLC39A7, KIFC1, NACC1, RALGAPB, MYH9, ZDHHC20, CDC42BPB,
ATXN1L, DVL3, RAB35, PLCB3, TRAF7, NFE2L1, SP1, SMG5, PSMD3, PCNX3, ABL1, TLN1, MED13, FLNA, TPM4, CALR, HMGXB3, ESYT2, MOGS, PURB, HNRNPUL2-BSCL2, ARHGAP35, ADIPOR2, GPR107, TCF20
